negative regulation of transcription involved in G1/S transition of mitotic cell cycle (GO:0071930)
Homo sapiens, miEAA, GO Annotations indirect mature

microRNAs (136):
hsa-miR-205-5p hsa-miR-4693-5p hsa-miR-342-3p hsa-miR-106a-5p hsa-miR-196b-5p hsa-miR-1827 hsa-miR-329-3p hsa-miR-215-5p hsa-miR-4685-5p hsa-miR-24-3p hsa-miR-6805-5p hsa-miR-6798-3p hsa-miR-6792-5p hsa-miR-302b-3p hsa-miR-497-5p hsa-miR-3152-3p hsa-miR-6837-5p hsa-miR-4465 hsa-miR-4640-3p hsa-miR-331-3p hsa-miR-130b-3p hsa-miR-6848-5p hsa-miR-1297 hsa-miR-6852-3p hsa-miR-193a-3p
hsa-let-7b-5p hsa-miR-3942-5p hsa-miR-135a-5p hsa-miR-1343-5p hsa-miR-2467-3p hsa-miR-95-5p hsa-miR-3612 hsa-miR-125b-5p hsa-miR-6798-5p hsa-miR-655-3p hsa-miR-9-3p hsa-miR-5697 hsa-miR-6838-5p hsa-miR-6513-5p hsa-miR-125a-5p hsa-miR-519c-3p hsa-miR-519d-3p hsa-miR-27b-3p hsa-miR-103a-3p hsa-miR-940 hsa-miR-4446-3p hsa-miR-4325 hsa-miR-6808-5p hsa-miR-939-5p hsa-miR-26b-5p
hsa-miR-1182 hsa-miR-6831-5p hsa-miR-16-5p hsa-miR-374c-5p hsa-miR-141-3p hsa-miR-4318 hsa-miR-643 hsa-miR-450b-3p hsa-miR-6893-5p hsa-miR-98-5p hsa-miR-20b-5p hsa-miR-494-3p hsa-miR-149-3p hsa-miR-3163 hsa-miR-6829-5p hsa-miR-548t-5p hsa-miR-548az-5p hsa-miR-3158-5p hsa-miR-6728-5p hsa-miR-149-5p hsa-miR-196a-5p hsa-miR-1178-5p hsa-miR-26a-5p hsa-miR-99a-5p hsa-miR-4283
hsa-miR-106b-5p hsa-miR-93-5p hsa-miR-675-5p hsa-miR-548at-5p hsa-miR-769-3p hsa-miR-132-3p hsa-miR-7845-5p hsa-miR-9-5p hsa-miR-23b-3p hsa-miR-5089-5p hsa-miR-892a hsa-miR-650 hsa-miR-3144-3p hsa-miR-6763-5p hsa-miR-376a-2-5p hsa-miR-424-5p hsa-miR-526b-3p hsa-miR-15b-5p hsa-miR-3614-5p hsa-miR-6825-5p hsa-miR-211-3p hsa-miR-195-5p hsa-miR-34a-5p hsa-miR-4431 hsa-miR-4703-5p
hsa-miR-330-3p hsa-miR-181b-5p hsa-miR-335-5p hsa-miR-1324 hsa-miR-1258 hsa-miR-590-5p hsa-miR-3175 hsa-miR-192-5p hsa-miR-3150a-3p hsa-let-7a-5p hsa-miR-3678-3p hsa-miR-3909 hsa-miR-193b-3p hsa-miR-548n hsa-miR-6846-5p hsa-miR-203a-3p hsa-miR-548e-5p hsa-miR-519a-3p hsa-miR-376a-5p hsa-miR-128-3p hsa-miR-126-3p hsa-miR-519b-3p hsa-miR-212-3p hsa-miR-21-5p hsa-miR-4282
hsa-miR-100-5p hsa-miR-3927-3p hsa-miR-10a-5p hsa-miR-15a-5p hsa-miR-20a-5p hsa-miR-362-3p hsa-miR-223-3p hsa-miR-17-5p hsa-miR-221-3p hsa-miR-27a-3p hsa-miR-7113-5p
